# Positive Regulation of Translation (GO:0045727)

Organism: Homo sapiens
Source: Enrichr library GO Biological Process 2026
Set type: genes annotated to a Gene Ontology biological process
Resource: http://www.geneontology.org/

Genes (111):
ABCF1 AGO2 BCL3 BOLL C1QBP CCL5 CD28 CIRBP CNBP COA3 CPEB3 CSDE1 DAZ1 DAZ2 DAZ3 DAZ4 DAZL DDX3X DHX36 DHX9 EEF2 EIF2B1 EIF2B2 EIF2B3 EIF2B4
EIF2B5 EIF3C EIF3E EIF4A3 EIF4G3 EIF5A EIF6 ELAVL1 ERBB2 FASTKD3 FMR1 FXR1 FXR2 GUF1 HABP4 HNRNPD HNRNPU IGF2BP1 IL6 JMJD4 KHDRBS1 LARP1 LARP1B LARP4 LARP4B
LIN28A METTL14 METTL3 METTL5 METTL8 MIEF1 MPV17L2 MTOR NAT10 NGRN NIBAN1 NPM1 NSUN5 OGT OTUD6B PABPC1 PABPC1L PAIP1 PASK PCIF1 PIWIL2 PKM PLD1 PLXNB2 POLDIP3
POLR2G PRKCH PRKDC PRMT1 PRR16 PYM1 RBM3 RMND1 RPL26 RPL5 RPS27L RPS4X RPS6KB1 RPS6KB2 RPUSD3 RPUSD4 SAMD4A SLC35A4 SSB SYNCRIP TACO1 TENT5B THBS1 TRUB2 UHMK1
UPF3A UPF3B UQCC2 USP16 YBX1 YBX3 YTHDF1 YTHDF2 YTHDF3 ZCCHC13 ZCCHC4
